Organism: Mus musculus
Source: Enrichr library MGI Mammalian Phenotype 2017
Set type: genes associated with a phenotype

Genes (17):
Abcb4, Abcc2, Abcd3, Amacr, Apoc1, Cckar, Cyp27a1, Cyp7a1, Jchain, Nr1h4, Pctp, Pex2, Pon3, Slc27a5, Soat2, Stard10, Stard4

Set: MP:0004773 abnormal bile composition
